Organism: Homo sapiens
Source: Enrichr library Rare Diseases AutoRIF ARCHS4 Predictions
Set type: genes associated with a disease
Resource: https://amp.pharm.mssm.edu/geneshot/

Genes (200):
CPSF1, CSNK1G2, REPIN1, PTPN23, MINK1, PHRF1, GCN1, TAF15, LONP1, ARHGEF2, CABIN1, DENND4B, ZDHHC5, SEC24C, NACC1, RAVER1, CMTR1, HNRNPL, RAB35, ANKRD52, SEPTIN9, STRN4, ABL1, DIDO1, GAK,
PPP6R2, ILF3, GTF3C1, SLC4A2, XAB2, HDLBP, CLUH, USP19, ZNF592, U2AF2, SETD1A, DNM2, TRRAP, HCFC1, TCF20, BLTP2, NPLOC4, HTT, ILRUN, SBF1, VARS1, CNOT1, ETF1, UBR4, INCENP,
LMNB1, ZSWIM8, NUMA1, PRKDC, RP11-958N24.1, SNRNP70, ISY1-RAB43, SNRNP200, STRN, ARFGAP1, CHD4, GANAB, ESRRA, ANAPC2, HDGF, CAPN15, PICALM, SMPD4, EEF2, NCOR2, PCNX3, CENPB, AARS1, INPPL1, ARHGEF11,
SMARCD2, PLCB3, SCRIB, KDM5C, UPF1, IPO7, POLE, APH1A, SRRM2, XPO7, MAZ, CNOT3, CAD, TRAF7, SUPT6H, PBX2, CPSF7, LRRC59, SP1, KHSRP, KMT2B, RAD23B, POLRMT, SENP3, NUP205,
NELFB, SND1, REXO1, ZNF865, CIC, PLEKHM2, PIEZO1, PES1, TAOK2, DDB1, HNRNPUL1, POM121, SF1, EIF4H, FLII, PRPF19, HUWE1, MCM3AP, SKIC2, PLCG1, CLASRP, TMEM259, PHF19, CHERP, CARM1,
EHBP1L1, DCAF15, SRRT, MOGS, DAZAP1, SYMPK, RCC2, KIFC1, YBX1, XPOT, SCAF1, SRCAP, DHX38, MAPKAPK2, FBXL19, EIF4B, AP3D1, FAM120A, LENG8, MFN2, SZRD1, PRPF8, UBE3C, PTBP1, DHX37,
ATXN2L, PPP6R1, NUP153, BAG6, SLC39A7, BAZ2A, LDB1, SEC16A, ERF, WDR81, SMG5, AXIN1, LARP1, TRAPPC10, MAFG, TMEM63B, NEURL4, SUPT5H, NUP210, PRRC2A, CERS2, PRR12, PABPC4, KDM3B, RNF40,
EIF3B, ACIN1, GATAD2A, UBTF, EIF4G1, TRIP12, FAM168B, LRPPRC, SMARCD1, CCAR2, MYBBP1A, HIRA, NOP9, INTS1, HNRNPU, KHNYN, NDOR1, TRIM28, ATXN7L3, PKD1P1, UBP1, LMNB2, ZC3H7B, GLYR1, PSMD3

Set: Ruvalcaba syndrome
